# vascular system, vascular system

Organism: Oryza sativa
Source: Plant Cell Marker DataBase
Tissue: vascular system

Markers, experimental evidence (5):
- LOC_Os01g67530: PMID 12011339
- LOC_Os10g02070: PMID DOI: 10.1016/s0168-9452(00)00209-1
- LOC_Os01g54270: PMID 17655651
- LOC_Os06g05160: PMID 28002408
- LOC_Os07g06620: PMID 17216490

Plant Ontology: PO:0000034
